GO0060754 positive regulation of mast cell chemotaxis
Homo sapiens, miEAA, miRWalk GO mature

microRNAs (46):
- hsa-miR-101-3p
- hsa-miR-106a-5p
- hsa-miR-106b-5p
- hsa-miR-107
- hsa-miR-125a-5p
- hsa-miR-126-3p
- hsa-miR-128-3p
- hsa-miR-133a-3p
- hsa-miR-134-5p
- hsa-miR-140-5p
- hsa-miR-145-5p
- hsa-miR-147a
- hsa-miR-150-5p
- hsa-miR-15a-5p
- hsa-miR-15b-5p
- hsa-miR-16-5p
- hsa-miR-17-5p
- hsa-miR-195-5p
- hsa-miR-200b-3p
- hsa-miR-200c-3p
- hsa-miR-205-5p
- hsa-miR-20a-5p
- hsa-miR-20b-5p
- hsa-miR-21-5p
- hsa-miR-26b-5p
- hsa-miR-29b-3p
- hsa-miR-29c-3p
- hsa-miR-302d-3p
- hsa-miR-330-3p
- hsa-miR-335-5p
- hsa-miR-34a-5p
- hsa-miR-34b-3p
- hsa-miR-34b-5p
- hsa-miR-361-5p
- hsa-miR-372-3p
- hsa-miR-373-3p
- hsa-miR-378a-3p
- hsa-miR-383-5p
- hsa-miR-424-5p
- hsa-miR-503-5p
- hsa-miR-504-5p
- hsa-miR-520g-3p
- hsa-miR-520h
- hsa-miR-9-5p
- hsa-miR-93-5p
- hsa-miR-98-5p
